regulation of neuromuscular junction development (GO:1904396)
Caenorhabditis elegans, WormEnrichr library GO Biological Process AutoRIF

Set type: genes linked to the term through PubMed papers that mention both

Genes (44):
aex-1, aex-3, B0280.11, C56E6.2, casy-1, cdc-42, chc-1, daf-16, egl-15, egl-3, egl-30, emb-27, emb-9, fbl-1, fsn-1, gbb-2, gon-1, hbl-1, ins-4, ins-6, let-756, lin-12, madd-2, myo-3, osm-11,
rab-3, rpm-1, sem-5, sfa-1, snt-1, unc-11, unc-13, unc-25, unc-33, unc-40, unc-50, unc-55, unc-6, unc-60, unc-63, unc-7, unc-73, unc-9, wsp-1
